Organism: Homo sapiens
Source: miEAA, Cellular miRNAome Highly expressed mature

microRNAs (12):
hsa-let-7a-5p, hsa-let-7f-5p, hsa-miR-100-5p, hsa-miR-10a-5p, hsa-miR-127-3p, hsa-miR-143-3p, hsa-miR-21-5p, hsa-miR-22-3p, hsa-miR-222-3p, hsa-miR-26a-5p, hsa-miR-92a-3p, hsa-miR-99b-5p

microRNA set: Highly expressed in Smooth muscle cell colon
